20S proteasome
Homo sapiens, Harmonizome dataset CORUM Protein Complexes

Link: http://mips.helmholtz-muenchen.de/genre/proj/corum/complexdetails.html?id=38
Set type: protein complex
Association: protein-protein complex associations from curated complexes
Measurement: association by literature curation

Genes (14):
PSMA1, PSMA2, PSMA3, PSMA4, PSMA5, PSMA6, PSMA7, PSMB1, PSMB2, PSMB3, PSMB4, PSMB5, PSMB6, PSMB7
